# mmu-miR-433-3p

Organism: Mus musculus
Source: DIANA-TarBase v9

Targets supported by HITS-CLIP (3):
Wasl Tab2 Mlec

Targets supported by Other (1):
- Rtl1 (retrotransposon Gaglike 1)
